Organism: Rattus norvegicus
Source: miEAA, GO Annotations indirect mature

microRNAs (11):
- rno-miR-124-3p
- rno-miR-146a-5p
- rno-miR-190a-5p
- rno-miR-290
- rno-miR-29a-3p
- rno-miR-30a-5p
- rno-miR-30c-5p
- rno-miR-338-3p
- rno-miR-383-5p
- rno-miR-494-3p
- rno-miR-99a-5p

microRNA set: anterior/posterior pattern specification (GO:0009952)
